# MP_INCREASED_HEART_LEFT_VENTRICLE_WEIGHT

Organism: Mus musculus
Source: MSigDB 2026.2.Mm, Mammalian Phenotype Ontology

greater than average weight of the heart left ventricle compared to the average for a particular population

Members (27):
Cyp2j5 Itgb3 Nedd4l Atp6ap2 Cav1 Ndufs6 Mir503hg Mlip Mylk3 Ncor1 Epo Ckm Ldb3 Csrp3 Thbs4 Pnpla2 Fitm1 Ttn Des Cox7a1 Timp4 Ecsit Fkbp1b Vdr Smtn
Pla2g4a Gata5

Exact source: MP:0003915
